# deadenylation-dependent decapping of nuclear-transcribed mRNA

Organism: Homo sapiens
Source: Harmonizome dataset GO Biological Process Annotations 2025
Set type: biological process
Association: gene-biological process associations from curated gene annotations
Measurement: association by literature curation

Cleavage of the 5'-cap of a nuclear mRNA triggered by shortening of the poly(A) tail to below a minimum functional length. (Gene Ontology, GO_0000290)

Genes (8):
DCP2 DCP1B PATL1 DCP1A CNOT7 PATL2 DCPS LSM1

Link: http://amigo.geneontology.org/amigo/term/GO:0000290
